Organism: Gallus gallus
Source: Gene Ontology annotations
Aspect: biological process
Evidence codes: IEA electronic annotation

Genes annotated directly (1):
- C1QTNF1 (C1q and TNF related 1): involved in, IEA

GO term: positive regulation of aldosterone secretion
Any process that activates or increases the frequency, rate or extent of aldosterone secretion.
Identifier: GO:2000860
Parent terms: is a positive regulation of mineralocorticoid secretion; is a regulation of aldosterone secretion
Regulates: positively regulates aldosterone secretion
